Relations of Homo sapiens RPL7A in curated interaction databases, through Pathway Commons (part 1 of 2)

RPL7A interacts with AAR2 (BioGRID) [PMID 28515276]; AATF (BioGRID) [PMID 33961781]; ABT1 (BioGRID) [PMID 33961781]; ACE2 (BioGRID) [PMID 36057605]; ACTA2 (BioGRID) [PMID 22939629]; ACTB (IntAct) [PMID 15047060]; ADARB1 (BioGRID) [PMID 33961781]; AGO1 (IntAct) [PMID 17932509]; AGO2 (IntAct) [PMID 17932509]; AGR2 (BioGRID) [PMID 30575818]; AIMP1 (BioGRID) [PMID 22863883]; ANKRD55 (BioGRID) [PMID 31620119]; ANLN (BioGRID) [PMID 31586073]; ANXA1 (IntAct) [PMID 15047060]; ANXA2 (IntAct) [PMID 15047060]; ANXA6 (IntAct/BioGRID) [PMID 15047060, 30021884]; APEX1 (BioGRID) [PMID 28986522]; APOBEC3C (BioGRID) [PMID 33961781]; APOBEC3F (BioGRID) [PMID 33961781]; ARIH2 (BioGRID) [PMID 31253590]; ARRB1 (IntAct/BioGRID) [PMID 17620599]; ARRB2 (IntAct/BioGRID) [PMID 17620599]; ASNS (IntAct/BioGRID) [PMID 30021884]; ATG13 (BioGRID) [PMID 35271311]; ATG16L1 (BioGRID) [PMID 37689310].
RPL7A interacts with ATP5F1A (IntAct) [PMID 15047060]; AURKB (BioGRID) [PMID 31586073]; BAG1 (BioGRID) [PMID 34428256]; BAG5 (BioGRID) [PMID 32850835]; BAP1 (BioGRID) [PMID 35446349]; BHLHA15 (IntAct/BioGRID) [PMID 28514442]; BIRC3 (BioGRID) [PMID 30948266]; BMI1 (IntAct) [PMID 34316702]; BMS1 (BioGRID) [PMID 33961781]; BOP1 (BioGRID) [PMID 33961781]; BRCA1 (BioGRID) [PMID 26831064]; BRD4 (BioGRID) [PMID 31239290]; BRD7 (BioGRID) [PMID 30940648]; BRIX1 (BioGRID) [PMID 26344197, 33961781]; BTF3 (BioGRID) [PMID 33644029]; BTRC (BioGRID) [PMID 36199071]; BUD13 (BioGRID) [PMID 33961781]; C1orf35 (BioGRID) [PMID 33961781]; C7orf50 (BioGRID) [PMID 33961781]; C8orf33 (BioGRID) [PMID 33961781]; CACYBP (IntAct/BioGRID) [PMID 30021884]; CAND1 (IntAct) [PMID 21145461]; CAPRIN1 (BioGRID) [PMID 35271311]; CAPZB (BioGRID) [PMID 35271311]; CBX6 (IntAct/BioGRID) [PMID 24981860].
RPL7A interacts with CBX8 (BioGRID) [PMID 24981860]; CCDC137 (BioGRID) [PMID 33961781]; CCDC140 (BioGRID) [PMID 33961781]; CCDC47 (IntAct/HPRD) [PMID 16169070]; CCDC59 (BioGRID) [PMID 33961781]; CCDC8 (BioGRID) [PMID 24711643]; CCNF (BioGRID) [PMID 33729478, 36114006]; CD247 (IntAct) [PMID 24502978]; CD4 (IntAct) [PMID 15047060]; CDC42BPA (BioGRID) [PMID 33961781]; CDC5L (BioGRID) [PMID 33961781]; CDH1 (BioGRID) [PMID 25468996]; CDK7 (BioGRID) [PMID 36042349]; CDK9 (BioGRID) [PMID 26209609]; CEBPZ (BioGRID) [PMID 33961781]; CENPN (BioGRID) [PMID 33961781]; CENPQ (BioGRID) [PMID 33961781]; CENPU (BioGRID) [PMID 33961781]; CEP135 (IntAct) [PMID 35709258]; CEP250 (BioGRID) [PMID 23443559]; CEP63 (IntAct) [PMID 35709258]; CFAP77 (IntAct/BioGRID) [PMID 30021884]; CFTR (IntAct) [PMID 29924966, 36012204]; CHD3 (BioGRID) [PMID 28977666]; CHD4 (BioGRID) [PMID 28977666].
RPL7A interacts with CHD7 (IntAct/BioGRID) [PMID 30021884]; CHMP4B (BioGRID) [PMID 31586073]; CHMP4C (BioGRID) [PMID 31586073]; CIT (BioGRID) [PMID 31586073]; CLTA (BioGRID) [PMID 35271311]; CMTR1 (BioGRID) [PMID 30320910]; CNBP (IntAct/BioGRID) [PMID 28514442, 33961781]; COIL (BioGRID) [PMID 34079125]; COP1 (BioGRID) [PMID 37689310]; COPS5 (IntAct) [PMID 21145461]; COPS6 (IntAct) [PMID 21145461]; CRY1 (IntAct) [PMID 23133559]; CTBP1 (IntAct) [PMID 31041561]; CTBP2 (IntAct/BioGRID) [PMID 21988832]; CTCF (BioGRID) [PMID 33961781, 35271311]; CTNNB1 (BioGRID) [PMID 27684187]; CUL1 (IntAct) [PMID 21145461]; CUL2 (IntAct) [PMID 21145461]; CUL3 (IntAct/BioGRID) [PMID 21145461, 35563538]; CUL4A (IntAct/BioGRID) [PMID 21145461]; CUL4B (IntAct/BioGRID) [PMID 21145461, 33961781]; CUL5 (IntAct) [PMID 21145461]; CUL7 (BioGRID) [PMID 24711643]; CYLD (BioGRID) [PMID 27591049]; DARS1 (BioGRID) [PMID 22863883].
RPL7A interacts with DCAF1 (BioGRID) [PMID 33961781]; DCAF4 (BioGRID) [PMID 37689310]; DCPS (BioGRID) [PMID 29478914]; DCUN1D1 (IntAct) [PMID 21145461]; DDA1 (BioGRID) [PMID 33961781]; DDRGK1 (BioGRID) [PMID 32160526, 32807901]; DDX10 (BioGRID) [PMID 33961781]; DDX18 (BioGRID) [PMID 26344197]; DDX21 (BioGRID) [PMID 33961781]; DDX24 (BioGRID) [PMID 33961781, 35864588]; DDX27 (BioGRID) [PMID 33961781]; DDX31 (BioGRID) [PMID 33961781]; DDX3X (IntAct) [PMID 15047060]; DDX5 (IntAct) [PMID 15047060]; DDX50 (BioGRID) [PMID 33961781]; DDX54 (BioGRID) [PMID 33961781]; DDX56 (BioGRID) [PMID 33961781]; DDX6 (IntAct/BioGRID) [PMID 26184334, 35271311]; DGCR8 (IntAct/BioGRID) [PMID 28514442]; DHRS2 (IntAct) [PMID 15047060]; DHX30 (BioGRID) [PMID 33961781]; DICER1 (BioGRID) [PMID 33961781, 35831314]; DIMT1 (BioGRID) [PMID 27684187]; DKC1 (BioGRID) [PMID 33961781]; DNAJB7 (BioGRID) [PMID 33957083].
RPL7A interacts with DNAJC1 (BioGRID) [PMID 33957083]; DNAJC15 (BioGRID) [PMID 33957083]; DNAJC16 (BioGRID) [PMID 33957083]; DNAJC19 (BioGRID) [PMID 33957083]; DNAJC2 (BioGRID) [PMID 33957083, 35271311]; DNAJC21 (BioGRID) [PMID 33957083]; DNAJC25 (BioGRID) [PMID 33957083]; DNAJC28 (BioGRID) [PMID 33957083]; DNAJC8 (BioGRID) [PMID 33957083]; DRG1 (BioGRID) [PMID 33957083, 35271311]; DTX3 (BioGRID) [PMID 33403043]; DUX4 (IntAct/BioGRID) [PMID 26816005]; DYRK2 (BioGRID) [PMID 19287380]; EBNA1BP2 (IntAct/BioGRID) [PMID 28514442, 33961781]; ECT2 (BioGRID) [PMID 31586073]; EED (BioGRID) [PMID 24457600]; EEF1A1 (BioGRID) [PMID 22939629, 26344197]; EEF1B2 (IntAct/BioGRID) [PMID 15047060, 22939629]; EEF1E1 (BioGRID) [PMID 22863883]; EEF2 (BioGRID) [PMID 22939629]; EFTUD2 (BioGRID) [PMID 28515276]; EIF2S1 (BioGRID) [PMID 22863883]; EIF2S3 (BioGRID) [PMID 35271311]; EIF3B (IntAct) [PMID 15047060]; EIF3C (IntAct) [PMID 15047060].
RPL7A interacts with EIF3D (IntAct) [PMID 15047060]; EIF3E (IntAct/BioGRID) [PMID 15047060, 26496610]; EIF3I (IntAct) [PMID 15047060]; EIF3K (IntAct) [PMID 15047060]; EIF3M (IntAct) [PMID 15047060]; EIF4A2 (IntAct) [PMID 15047060]; EIF4A3 (IntAct/BioGRID) [PMID 23084401]; EIF4G1 (BioGRID) [PMID 24248602]; EIF6 (BioGRID) [PMID 35831314]; EMC4 (BioGRID) [PMID 27342126]; EMC9 (BioGRID) [PMID 35271311]; ENO1 (IntAct) [PMID 15047060]; ENY2 (BioGRID) [PMID 35271311]; EPB41L4B (BioGRID) [PMID 33961781]; EPB41L5 (BioGRID) [PMID 33961781]; ERG (BioGRID) [PMID 21575865]; ESR1 (IntAct/BioGRID) [PMID 20308691, 21182205]; ESR2 (IntAct) [PMID 21182203]; EWSR1 (BioGRID) [PMID 24999758]; EZH2 (BioGRID) [PMID 36517590]; FAF1 (BioGRID) [PMID 28443643]; FAM111A (BioGRID) [PMID 33961781]; FAM90A1 (IntAct) [PMID 35016035]; FANCD2 (BioGRID) [PMID 31180492]; FARSB (IntAct) [PMID 15047060].
RPL7A interacts with FAU (IntAct) [PMID 25901680, 29143818]; FBP1 (BioGRID) [PMID 32041737]; FBXO42 (BioGRID) [PMID 36129980]; FBXO6 (BioGRID) [PMID 22268729]; FBXW7 (BioGRID) [PMID 33658012]; FCF1 (BioGRID) [PMID 33961781]; FGD5 (BioGRID) [PMID 33762435]; FHIP1B (IntAct/BioGRID) [PMID 30021884]; FN1 (BioGRID) [PMID 19738201]; FOLR1 (BioGRID) [PMID 34185411]; FTSJ3 (BioGRID) [PMID 33961781]; FUS (IntAct) [PMID 27460707]; FYTTD1 (BioGRID) [PMID 33961781]; FZR1 (BioGRID) [PMID 33306668]; G3BP1 (BioGRID) [PMID 35271311]; G3BP2 (BioGRID) [PMID 35271311]; GAB2 (IntAct/BioGRID) [PMID 31980649]; GABARAP (IntAct) [PMID 20562859]; GABARAPL1 (IntAct) [PMID 20562859]; GABARAPL2 (IntAct) [PMID 20562859]; GAPDH (IntAct) [PMID 15047060]; GAR1 (BioGRID) [PMID 33961781]; GLE1 (BioGRID) [PMID 33961781]; GLYR1 (BioGRID) [PMID 33961781]; GNAI2 (IntAct) [PMID 15047060].
RPL7A interacts with GNB2 (BioGRID) [PMID 37689310]; GNL2 (BioGRID) [PMID 33961781]; GPATCH4 (IntAct/BioGRID) [PMID 28514442, 33961781]; GPC1 (BioGRID) [PMID 27576135]; GRWD1 (BioGRID) [PMID 29991511]; GSK3A (BioGRID) [PMID 27684187]; GSPT1 (BioGRID) [PMID 35271311]; GTPBP10 (BioGRID) [PMID 33961781]; GTPBP4 (BioGRID) [PMID 33961781]; GZF1 (BioGRID) [PMID 33961781]; H1-1 (BioGRID) [PMID 33961781]; H1-10 (BioGRID) [PMID 24981860]; H1-4 (BioGRID) [PMID 33961781]; H1-6 (BioGRID) [PMID 33961781]; H1-8 (BioGRID) [PMID 33961781]; H2AC11 (BioGRID) [PMID 24981860, 33961781]; H2AC13 (BioGRID) [PMID 24981860, 33961781]; H2AC15 (BioGRID) [PMID 24981860, 33961781]; H2AC16 (BioGRID) [PMID 24981860, 33961781]; H2AC17 (BioGRID) [PMID 24981860, 33961781]; H2AC21 (BioGRID) [PMID 33961781]; H2AX (BioGRID) [PMID 33961781]; H2BC10 (IntAct) [PMID 15047060]; H2BC17 (BioGRID) [PMID 33961781]; H2BC18 (BioGRID) [PMID 33961781].
RPL7A interacts with H2BC4 (IntAct) [PMID 15047060]; H2BC6 (IntAct) [PMID 15047060]; H2BC7 (IntAct) [PMID 15047060]; H2BC8 (IntAct) [PMID 15047060]; H2BC9 (IntAct/BioGRID) [PMID 30021884]; H3C1 (BioGRID) [PMID 26527279]; H3C10 (BioGRID) [PMID 26527279]; H3C11 (BioGRID) [PMID 26527279]; H3C12 (BioGRID) [PMID 26527279]; H3C2 (BioGRID) [PMID 26527279]; H3C3 (BioGRID) [PMID 26527279]; H3C4 (BioGRID) [PMID 26527279]; H3C6 (BioGRID) [PMID 26527279]; H3C7 (BioGRID) [PMID 26527279]; H3C8 (BioGRID) [PMID 26527279]; H4C1 (BioGRID) [PMID 30804502]; H4C11 (BioGRID) [PMID 30804502]; H4C12 (BioGRID) [PMID 30804502]; H4C13 (BioGRID) [PMID 30804502]; H4C14 (BioGRID) [PMID 30804502]; H4C15 (BioGRID) [PMID 30804502]; H4C16 (BioGRID) [PMID 30804502]; H4C2 (BioGRID) [PMID 30804502]; H4C3 (BioGRID) [PMID 30804502]; H4C4 (BioGRID) [PMID 30804502].
RPL7A interacts with H4C5 (BioGRID) [PMID 30804502]; H4C6 (BioGRID) [PMID 30804502]; H4C8 (BioGRID) [PMID 30804502]; H4C9 (BioGRID) [PMID 30804502]; HDAC5 (BioGRID) [PMID 21081666]; HDAC6 (BioGRID) [PMID 35676659]; HERC2 (BioGRID) [PMID 29511261]; HEXIM1 (BioGRID) [PMID 29845934]; HJURP (BioGRID) [PMID 33961781]; HMGB1 (IntAct/BioGRID) [PMID 29721183]; HNRNPA1 (IntAct) [PMID 15047060]; HNRNPA2B1 (IntAct) [PMID 15047060]; HNRNPD (IntAct) [PMID 15047060]; HNRNPH1 (IntAct) [PMID 15047060]; HNRNPM (BioGRID) [PMID 22939629]; HNRNPU (IntAct/BioGRID) [PMID 22939629, 26496610]; HSF1 (BioGRID) [PMID 36339263]; HSP90AA1 (IntAct) [PMID 15047060]; HSP90AB1 (IntAct/BioGRID) [PMID 15047060, 22939629]; HSPA5 (BioGRID) [PMID 36042349]; HSPA8 (IntAct/BioGRID) [PMID 15047060, 32687490]; HSPD1 (IntAct) [PMID 15047060]; HUWE1 (BioGRID) [PMID 25147182]; ICAM1 (BioGRID) [PMID 23463506]; IFI16 (BioGRID) [PMID 31665637].
RPL7A interacts with IGF2BP3 (BioGRID) [PMID 35031058]; IGSF8 (BioGRID) [PMID 23463506]; ILF2 (BioGRID) [PMID 22939629]; ILF3 (BioGRID) [PMID 22939629, 35271311]; IMP3 (BioGRID) [PMID 33961781]; IMP4 (BioGRID) [PMID 33961781]; INO80B (BioGRID) [PMID 28561026]; INS (BioGRID) [PMID 32457219]; ITFG1 (BioGRID) [PMID 25437307]; ITGA4 (BioGRID) [PMID 22623428]; JUN (IntAct) [PMID 25609649]; KBTBD4 (BioGRID) [PMID 33417871]; KCTD5 (BioGRID) [PMID 33961781]; KDM2A (IntAct/BioGRID) [PMID 24981860]; KIF14 (BioGRID) [PMID 31586073]; KIF23 (BioGRID) [PMID 31586073]; KIN (BioGRID) [PMID 24140279]; KMT5A (IntAct/BioGRID) [PMID 24981860]; KNOP1 (IntAct/BioGRID) [PMID 28514442, 33961781]; KPNB1 (IntAct) [PMID 15047060]; KRI1 (BioGRID) [PMID 33961781]; KRR1 (BioGRID) [PMID 33961781]; L1TD1 (IntAct) [PMID 25702638]; LAD1 (BioGRID) [PMID 33961781]; LARP7 (BioGRID) [PMID 26725010, 29845934].
RPL7A interacts with LCK (IntAct/BioGRID) [PMID 15047060, 34079125]; LGALS3 (BioGRID) [PMID 24755837]; LGALS9 (BioGRID) [PMID 31995728]; LIN28A (IntAct) [PMID 34816099]; LLPH (BioGRID) [PMID 33961781]; LMAN1 (BioGRID) [PMID 34079125]; LOXL2 (BioGRID) [PMID 31409639]; LRP4 (IntAct) [PMID 31585087]; LRPPRC (IntAct) [PMID 15047060]; LRRC59 (BioGRID) [PMID 32788342, 34079125]; LRRK2 (IntAct) [PMID 31046837]; LUC7L (BioGRID) [PMID 33961781]; LUC7L2 (BioGRID) [PMID 22939629]; LYN (BioGRID) [PMID 34079125]; MACROH2A2 (IntAct/BioGRID) [PMID 28514442, 33961781]; MAGEB2 (BioGRID) [PMID 33961781]; MAGOH (IntAct/BioGRID) [PMID 23084401]; MAK16 (IntAct/BioGRID) [PMID 28514442, 33961781]; MAP2K1 (BioGRID) [PMID 27684187]; MAP3K14 (IntAct/BioGRID) [PMID 14743216, 31980649]; MAPT (IntAct) [PMID 26269332, 35063084]; MATR3 (BioGRID) [PMID 29511296]; MCM2 (BioGRID) [PMID 25963833]; MECP2 (IntAct/BioGRID) [PMID 28514442, 33961781]; MEN1 (BioGRID) [PMID 35850772].
RPL7A interacts with MEPCE (BioGRID) [PMID 29845934]; METAP2 (BioGRID) [PMID 35271311]; METTL14 (IntAct/BioGRID) [PMID 29507755]; MICALL2 (BioGRID) [PMID 36307841]; MKNK2 (IntAct/BioGRID) [PMID 20936779]; MME (IntAct) [PMID 15047060]; MOSPD2 (IntAct) [PMID 29858488]; MOV10 (BioGRID) [PMID 35831314]; MPHOSPH10 (BioGRID) [PMID 33961781]; MRPL12 (BioGRID) [PMID 22939629]; MRPL52 (BioGRID) [PMID 33961781]; MRPL57 (BioGRID) [PMID 33961781]; MRPS16 (BioGRID) [PMID 33961781]; MRPS25 (BioGRID) [PMID 33961781]; MSX2 (BioGRID) [PMID 35356984]; MTDH (IntAct/BioGRID) [PMID 34591612]; MTF1 (BioGRID) [PMID 28416769]; MTMR2 (BioGRID) [PMID 28675297]; MYBBP1A (BioGRID) [PMID 33961781]; MYC (BioGRID) [PMID 29467282, 35013218, 36424410]; MYCN (BioGRID) [PMID 35013218]; MYH14 (IntAct/BioGRID) [PMID 30021884]; MYL12A (IntAct) [PMID 15047060]; MYL6 (IntAct) [PMID 15047060]; MYO6 (IntAct) [PMID 29293066].
RPL7A interacts with MYZAP (IntAct/BioGRID/HPRD) [PMID 16169070]; NAA40 (BioGRID) [PMID 33916271]; NBR1 (BioGRID) [PMID 33545068]; NCAPD3 (IntAct) [PMID 29028794]; NCAPH (BioGRID) [PMID 35271311]; NCL (IntAct/BioGRID) [PMID 15047060, 22939629, 27049334, 33961781]; NDN (BioGRID) [PMID 32529326]; NEDD8 (IntAct) [PMID 18274552, 21145461]; NFKB2 (IntAct) [PMID 14743216]; NFX1 (BioGRID) [PMID 17267499, 31059266]; NGDN (BioGRID) [PMID 33961781]; NIFK (BioGRID) [PMID 33961781]; NIP7 (BioGRID) [PMID 33961781]; NKRF (BioGRID) [PMID 33961781]; NLE1 (BioGRID) [PMID 37689310]; NLRP7 (BioGRID) [PMID 33838681]; NMNAT1 (BioGRID) [PMID 33961781]; NMRAL1 (BioGRID) [PMID 31796584]; NOC2L (BioGRID) [PMID 33961781]; NOC3L (BioGRID) [PMID 33961781]; NOL10 (BioGRID) [PMID 33961781]; NOL12 (BioGRID) [PMID 33961781]; NOL6 (BioGRID) [PMID 33961781]; NOLC1 (IntAct/BioGRID) [PMID 30021884]; NOM1 (IntAct/BioGRID) [PMID 21576267, 33961781].
RPL7A interacts with NOP16 (BioGRID) [PMID 33961781]; NOP2 (BioGRID) [PMID 33961781]; NOP53 (IntAct/BioGRID) [PMID 28514442, 33961781]; NOP56 (IntAct/BioGRID) [PMID 26496610, 33961781]; NPM1 (IntAct/BioGRID) [PMID 15047060, 26186194, 26496610, 28514442, 33961781]; NR2C2 (BioGRID) [PMID 30463901]; NSA2 (BioGRID) [PMID 33961781]; NSD2 (BioGRID) [PMID 33961781]; NTRK1 (BioGRID) [PMID 25921289]; NUDCD2 (BioGRID) [PMID 32665550]; NUP155 (BioGRID) [PMID 34079125]; NUP43 (BioGRID) [PMID 37689310]; NVL (BioGRID) [PMID 33961781]; NXF1 (IntAct) [PMID 18596238]; OBSL1 (BioGRID) [PMID 24711643]; OTUD6B (BioGRID) [PMID 36059274]; PA2G4 (IntAct) [PMID 33479117]; PABPC1 (BioGRID) [PMID 22939629, 24981860, 26344197]; PAFAH1B1 (BioGRID) [PMID 37689310]; PAGE4 (BioGRID) [PMID 32698014]; PAK1 (IntAct/DIP) [PMID 17389360]; PAK1IP1 (BioGRID) [PMID 33961781]; PAK4 (IntAct) [PMID 29100370]; PAN2 (BioGRID) [PMID 23398456]; PANX1 (BioGRID) [PMID 34079125].
RPL7A interacts with PCBP1 (BioGRID) [PMID 27684187]; PCDHGC4 (BioGRID) [PMID 33961781]; PDZD8 (BioGRID) [PMID 35271311]; PES1 (BioGRID) [PMID 26344197]; PEX3 (BioGRID) [PMID 34079125]; PHAX (BioGRID) [PMID 33961781]; PHB1 (IntAct/BioGRID) [PMID 15047060, 27025967]; PIAS1 (BioGRID) [PMID 34537242]; PIH1D1 (BioGRID) [PMID 28515276]; POC5 (IntAct) [PMID 35709258]; POLR1G (BioGRID) [PMID 34079125]; POLR2M (IntAct/BioGRID/HPRD) [PMID 16169070]; POP1 (BioGRID) [PMID 33961781]; PPAN (BioGRID) [PMID 33961781]; PPARG (BioGRID) [PMID 30699358]; PPP1CC (BioGRID) [PMID 30344098]; PPP2R2B (IntAct) [PMID 19156129]; PPP6C (BioGRID) [PMID 27684187]; PPT1 (BioGRID) [PMID 26217791]; PRC1 (BioGRID) [PMID 31586073]; PRDM10 (BioGRID) [PMID 33961781]; PRDM15 (BioGRID) [PMID 33961781]; PRDM5 (BioGRID) [PMID 33961781]; PRKAB2 (IntAct) [PMID 24625528]; PRKN (BioGRID) [PMID 24244333, 32929329, 35256949, 35509820].
RPL7A interacts with PRKRA (BioGRID) [PMID 33961781]; PRMT1 (BioGRID) [PMID 34728620]; PRPF8 (BioGRID) [PMID 28515276]; PSMB1 (BioGRID) [PMID 22939629]; PSPC1 (BioGRID) [PMID 35271311]; PTK2 (BioGRID) [PMID 34079125]; PTPN6 (IntAct/BioGRID) [PMID 28675297, 31980649]; PUM3 (IntAct/BioGRID) [PMID 28514442, 33961781]; PURB (BioGRID) [PMID 33961781]; PWP1 (BioGRID) [PMID 33961781]; PYHIN1 (BioGRID) [PMID 28077445]; QARS1 (BioGRID) [PMID 22863883]; RAB35 (BioGRID) [PMID 34079125]; RACK1 (IntAct/BioGRID) [PMID 15047060, 22939629, 25901680, 29143818, 35271311]; RALY (BioGRID) [PMID 24981860]; RAN (IntAct) [PMID 15047060]; RANBP9 (BioGRID) [PMID 34383978]; RARA (BioGRID) [PMID 26186194, 26496610, 28514442, 33961781]; RBBP7 (BioGRID) [PMID 37689310]; RBM19 (BioGRID) [PMID 33961781]; RBM28 (BioGRID) [PMID 33961781]; RBM34 (IntAct/BioGRID) [PMID 28514442, 33961781]; RBM39 (BioGRID) [PMID 28302793]; RBM4 (BioGRID) [PMID 33961781]; RBM42 (BioGRID) [PMID 35271311].
RPL7A interacts with RBM8A (BioGRID) [PMID 35271311]; RBMX2 (BioGRID) [PMID 33961781]; RBX1 (BioGRID) [PMID 30349055]; RC3H1 (BioGRID) [PMID 30209976]; RC3H2 (BioGRID) [PMID 30209976]; RCHY1 (BioGRID) [PMID 34091597]; RECQL4 (BioGRID) [PMID 29229926]; REPIN1 (BioGRID) [PMID 24981860]; REST (BioGRID) [PMID 27976729]; REXO4 (BioGRID) [PMID 24981860, 33961781]; RHOB (BioGRID) [PMID 34079125]; RIN3 (IntAct/BioGRID) [PMID 32552912]; RIOK1 (BioGRID) [PMID 21081503]; RIOX1 (BioGRID) [PMID 33961781]; RNF113A (BioGRID) [PMID 35819319]; RNF181 (BioGRID) [PMID 29511261]; RNF2 (BioGRID) [PMID 24457600]; RNF4 (BioGRID) [PMID 29180619]; RPF1 (BioGRID) [PMID 33961781]; RPF2 (BioGRID) [PMID 33961781]; RPL10 (IntAct/BioGRID) [PMID 22939629, 26344197, 26496610, 33961781]; RPL10A (IntAct/BioGRID) [PMID 22939629, 25901680, 26344197, 29143818, 33961781, 35831314]; RPL10L (IntAct/BioGRID) [PMID 22939629, 25901680, 26344197, 29143818, 33479117]; RPL11 (IntAct/BioGRID) [PMID 15047060, 22939629, 25901680, 26344197, 29143818, 33479117 and 3 more]; RPL12 (BioGRID) [PMID 22939629, 26344197, 35831314].
RPL7A interacts with RPL13 (IntAct/BioGRID) [PMID 22863883, 22939629, 25901680, 26344197, 29143818, 33479117 and 2 more]; RPL13A (IntAct/BioGRID) [PMID 25901680, 26344197, 29143818, 33479117, 33961781]; RPL14 (IntAct/BioGRID) [PMID 22939629, 25901680, 26344197, 29143818, 33479117, 33961781]; RPL15 (IntAct/BioGRID) [PMID 22863883, 22939629, 24981860, 25901680, 26344197, 29143818 and 2 more]; RPL17 (IntAct/BioGRID) [PMID 22939629, 25901680, 29143818, 33479117, 35831314]; RPL18 (IntAct/BioGRID) [PMID 15047060, 22939629, 25901680, 26344197, 29143818, 33479117 and 1 more]; RPL18A (IntAct/BioGRID) [PMID 22939629, 25901680, 26344197, 28514442, 29143818, 33479117 and 1 more]; RPL19 (IntAct/BioGRID) [PMID 22939629, 25901680, 26344197, 29143818, 33479117]; RPL21 (IntAct/BioGRID) [PMID 22863883, 22939629, 25901680, 26344197, 29143818, 33479117]; RPL22 (IntAct/BioGRID) [PMID 15047060, 22939629, 25901680, 26344197, 29143818, 33479117 and 1 more]; RPL23 (IntAct/BioGRID) [PMID 22939629, 25901680, 26344197, 29143818, 35831314]; RPL23A (IntAct/BioGRID) [PMID 22863883, 22939629, 25901680, 26344197, 29143818, 33479117 and 2 more]; RPL24 (IntAct/BioGRID) [PMID 22939629, 25901680, 26344197, 29143818, 33479117, 35831314]; RPL26 (IntAct/BioGRID) [PMID 22863883, 25901680, 26344197, 29143818, 33479117, 33961781]; RPL26L1 (BioGRID) [PMID 24981860, 26344197, 33961781]; RPL27 (IntAct/BioGRID) [PMID 24981860, 25901680, 26344197, 29143818, 33479117, 33961781 and 1 more]; RPL27A (IntAct/BioGRID) [PMID 22939629, 25901680, 26344197, 29143818, 33479117]; RPL28 (IntAct/BioGRID) [PMID 25901680, 28514442, 29143818, 33479117]; RPL29 (IntAct/BioGRID) [PMID 22939629, 25901680, 29143818, 33479117, 35831314]; RPL3 (IntAct/BioGRID) [PMID 22939629, 25901680, 26344197, 29143818, 33479117, 33961781]; RPL30 (IntAct/BioGRID) [PMID 22939629, 25901680, 26344197, 28514442, 29143818, 33479117 and 2 more]; RPL31 (IntAct/BioGRID) [PMID 22939629, 25901680, 26344197, 29143818, 33961781, 35831314]; RPL32 (IntAct/BioGRID) [PMID 22939629, 25901680, 26344197, 29143818, 33479117]; RPL34 (IntAct/BioGRID) [PMID 25901680, 26344197, 29143818, 33479117]; RPL35 (IntAct/BioGRID) [PMID 22939629, 24981860, 25901680, 26344197, 29143818, 33479117 and 1 more].